Organism: Candida albicans SC5314
Source: Gene Ontology annotations
Aspect: biological process
Evidence codes: IBA biological aspect of ancestor

Genes annotated directly (1):
- CAALFM_C202000WA (uncharacterized protein): involved in, IBA

Further genes annotated to more specific terms (2):
GLO3 AGE3

GO term: Golgi vesicle budding
The evagination of the Golgi membrane, resulting in formation of a vesicle.
Identifier: GO:0048194
Synonyms: Golgi-derived vesicle budding
Parent terms: is a vesicle budding from membrane; part of Golgi vesicle transport
Child terms with annotated genes: Golgi transport vesicle coating (2)
